Organism: Rattus norvegicus
Source: Gene Ontology annotations
Aspect: molecular function
Evidence codes: IDA direct assay; IEA electronic annotation; ISO sequence orthology

Genes annotated directly (2):
- Nr1h4: enables, IDA PMID:10334992; IDA PMID:12718893; IEA; ISO
- Vdr (vitamin D receptor): enables, ISO

GO term: bile acid nuclear receptor activity
A nuclear receptor activity regulated by a bile acid binding and modulating the transcription of specific gene sets transcribed by RNA polymerase II.
Identifier: GO:0038186
Parent terms: is a nuclear receptor activity
